Gene list: TG(18:4(6Z,9Z,12Z,15Z)/18:0/22:6(4Z,7Z,10Z,13Z,16Z,19Z))
Species: Homo sapiens
Database: Harmonizome dataset HMDB Metabolites of Enzymes
Link: http://www.hmdb.ca/metabolites/HMDB55379
Set type: metabolite
Association: protein-metabolite associations by manual literature curation
Measurement: association by literature curation

Genes (34):
CD36, APOA1, LIPF, CPT1A, APOB, DGAT1, CPT2, APOA5, MGLL, APOA4, MOGAT3, LIPC, CETP, LPL, LIPG, PNPLA3, PLB1, PNLIPRP1, CEL, APOC3, LIPA, PNLIPRP2, P4HB, MTTP, MOGAT2,
PNLIP, CPT1B, LIPE, APOE, SLC27A1, MOGAT1, CES1, DGAT2, PNPLA4
